Set: TG(20:1(11Z)/22:0/20:3n6)
Species: Homo sapiens
Database: Harmonizome dataset HMDB Metabolites of Enzymes
Link: http://www.hmdb.ca/metabolites/HMDB50402
Set type: metabolite
Association: protein-metabolite associations by manual literature curation
Measurement: association by literature curation

Genes (34):
MTTP, PNLIPRP1, CETP, CPT1B, APOC3, LIPC, LIPG, CES1, LIPE, CPT2, APOA5, LPL, CPT1A, APOA4, LIPA, DGAT1, MOGAT1, APOE, PNLIPRP2, MGLL, APOA1, CD36, APOB, MOGAT3, LIPF,
DGAT2, CEL, PLB1, PNPLA3, SLC27A1, PNPLA4, P4HB, MOGAT2, PNLIP
